# TG(18:3(6Z,9Z,12Z)/18:4(6Z,9Z,12Z,15Z)/20:4(8Z,11Z,14Z,17Z))

Organism: Homo sapiens
Source: Harmonizome dataset HMDB Metabolites of Enzymes
Set type: metabolite
Association: protein-metabolite associations by manual literature curation
Measurement: association by literature curation

Genes (34):
APOA1 LIPG LIPE MOGAT1 MOGAT2 SLC27A1 CETP CPT1A CPT1B APOC3 MOGAT3 APOB MGLL APOA4 LIPC LIPF LIPA LPL DGAT1 PLB1 PNLIPRP2 PNPLA4 APOA5 CPT2 DGAT2
PNPLA3 APOE PNLIP PNLIPRP1 CD36 P4HB CEL MTTP CES1

Link: http://www.hmdb.ca/metabolites/HMDB53190
